Gene set: SKHEP1
Species: Homo sapiens
Database: Harmonizome dataset CCLE Cell Line Gene CNV Profiles
Description: Human liver adenocarcinoma cell line; established from the ascites of a 52-year-old Caucasian man in 1971. (BRENDA Tissue and Enzyme Source Ontology, BTO_0003477)
Set type: cell line
Association: gene-cell line associations by copy number variation of gene across cell lines
Measurement: copy number variation by microarray

High copy number (180):
COMMD10, CROCC, UTP18, MBTD1, MIR514A3, MIR514A2, TMEM236, IRF4, POU6F2, HUS1B, ANK2, TAS2R46, MAGI2, KLRC3, EXOC2, RBM33, TENM1, LINC01106, CYTOR, SNTG1, RGPD4-DT, USP17L4, PSME3IP1, RSPRY1, CFHR1,
OR4S2, CES1P1, RPRD1A, ARHGAP11B, BEND3P3, OR4P4, FAM157A, PSMA3, ARID4A, PSMA3-AS1, KLRC2, LINC00869, H2BC18, USP17L1, SLC25A35, RANGRF, CNTROB, TRAPPC1, LINC00324, AURKB, ALOX12B, MIR4314, ALOX15B, GUCY2D, SPDYE4,
CCDC42, HES7, PFAS, CTC1, VAMP2, PER1, KCNAB3, LOC284023, SCARNA21, CHD3, SNORD10, EIF4A1, SNORA67, SENP3-EIF4A1, SNORA48, MPDU1, CD68, SOX15, ALOXE3, SENP3, TNFSF13, ATP1B2, TMEM88, CYB5D1, KDM6B,
NAA38, ARHGEF15, RPL26, RNF222, KRABD2, LOC100128288, TMEM107, MIR4521, BORCS6, MFSD6L, WRAP53, SAT2, FXR2, SHBG, RPL29P2, ZNF705G, TNFSF12, TNFSF12-TNFSF13, DERL2, C1QBP, NLGN2, SPEM1, SPEM2, MYH10, POLR2A,
SLC35G6, CHRNB1, ZBTB4, NDEL1, TMEM102, FGF11, LOC339166, PIK3R6, PLSCR3, TMEM256-PLSCR3, TMEM256, TNK1, MIS12, LOC728392, RPAIN, TMEM220, MAGOH2P, ADPRM, SCO1, EFNB3, NUP88, PIRT, TMEM238L, WSCD1, SLC2A4,
NEURL4, GPS2, ACAP1, EIF5A, YBX2, OR1G1, PIK3R5, DHRS7C, MYH4, MYH1, MYH3, CFAP52, MYH2, MIR4520-2, C17orf100, MIR4520-1, ALOX15P1, SLC13A5, NTN1, DNAH2, DPEP1, FBXO39, XAF1, OR1A2, ACADVL,
MIR324, DVL2, ELP5, GABARAP, PHF23, CTDNEP1, CLDN7, SLC52A1, ZNF594, OR1D5, NLRP1, SNORD68, TXNDC17, SCIMP, LOC100130950, SPG7, CPNE7, MED31, USP6, RCVRN, RPL13, MYH13, ZNF232, GLP2R, ZFP3,
MYH8, USP43, TP53, MIR1253, HASPIN

Low copy number (249):
BLM, EEF1AKMT1, MIR4499, GJB6, IL17D, NUDT7, XPO4, IFT88, GJB2, NEDD4, LIMCH1, SMC3, DUSP5, LINC00421, ANKRD20A9P, SNHG3, RCC1, CRYL1, ENPP3, ITFG1, MVD, IL17C, ZFPM1, MIR5189, CYBA,
ETS2, RNU6-52P, ZMYM2, ZNF469, AMTN, LATS2, ZC3H18, ANKRD26P1, TPTE2, PSPC1, SHCBP1, LINC00442, TUBA3C, ANKRD26P3, SNAI3-AS1, CA5A, JPH3, IFT140, ZMYM5, FSTL5, GJA3, MPHOSPH8, SLC7A5, TELO2, KLHDC4,
RNA5SP411, LINC02167, RETREG1, LOC100130700, LOC283914, SP140L, LOC146481, EEF1DP3, UBE2MP1, BANP, LINC01119, FREM1, MIR31HG, GRAMD1B, NT5DC3, PRKCI, SEC62, SAMD7, LOC100128164, LRRC34, MYNN, ACTRT3, GPR160, LRRC31, TERC,
CLDN11, PHC3, PKNOX2, SKIL, LRRIQ4, SLC7A14, MIR569, SLC2A2, BCR, EIF5A2, ETS1, RPL22L1, GHSR, TMEM212, ECT2, NCEH1, TNFSF10, GNB4, ZNF639, MFN1, KCNMB3, HRG, MDFI, OR51A7, EHHADH-AS1,
C3orf70, FLJ46066, MCCC1, B3GNT5, LAMP3, ATP11B, SNHG33, MAGEF1, ABCC5-AS1, HTR3D, ABCF3, DVL3, EIF2B5, HTR3E, NEIL3, CRYGS, FETUB, AHSG, TBCCD1, LOC253573, ZMAT3, USP13, MRPL47, NDUFB5, PLGRKT,
SSR3, TIPARP-AS1, TIPARP, PA2G4P4, LINC00881, LOC100506085, CCNL1, EHHADH, CAMK2N2, PSMD2, EIF4G1, SNORD66, CHRD, THPO, FAM131A, POLR2H, CLCN2, EPHB3, B3GALNT1, VWA5B2, MIR1224, ALG3, ABCC5, PARL, SNORD2,
SNORA4, SNORA81, MIR1248, SNORA63, EIF4A2, RFC4, HTR3C, NMRAL2P, NAV2, ARL14, MAP6D1, KCNMB2, IGF2BP2-AS1, ACTL6A, KCNAB1-AS2, LEKR1, LINC00880, LINC01014, TRIM59, SMC4, SCARNA7, C3orf80, MIR15B, MIR16-2, PTX3,
SLC66A1LP, DCUN1D1, DNAJC2, OTOL1, SPTSSB, NMD3, AP2M1, KLHL24, GFM1, LXN, TRA2B, PLD1, IFT80, DNAJB11, TNIK, TTC14, SENP2, KDM2B, MIR3919, IL12A, SPATA16, VPS8, KCNAB1-AS1, KPNA4, MLF1,
MCF2L2, SHOX2, ECE2, SOX2, CCDC39, IGF2BP2, THADA, LINC00886, GOLGA8B, KNG1, MFSD1, TMEM41A, RARRES1, MIR551B, NKAIN3, BCL7C, MIR762, FBXL19-AS1, CTF1, MIR4519, FBXL19, HSD3B7, STX1B, ORAI3, SETD1A,
STX4, ETV5, DNAJC19, CLUHP3, ZNF646, ZNF668, VEPH1, LINC00578, BCHE, LRRC77P, PDCD10, FXR1, DGKG, PEX5L, MIR4789, GOLIM4, YEATS2, AHSP, YBX3P1, COX6A2, ZNF843, VKORC1, PRSS53, PYDC1
